Disease: AMYOTROPHIC LATERAL SCLEROSIS 1
Species: Homo sapiens
Database: DisGeNET, curated associations
UMLS: C1862939
Class: Disease or Syndrome

Associated genes (50):
- SOD1 (superoxide dismutase 1): score 1.00; CTD, GENOMICS_ENGLAND, UNIPROT; 67 papers
- DCTN1 (dynactin subunit 1): score 0.70; CTD, GENOMICS_ENGLAND, UNIPROT; 6 papers
- XIAP (X-linked inhibitor of apoptosis): score 0.31; CTD; 1 papers
- CASP1 (caspase 1): score 0.31; CTD; 1 papers
- CNTF (ciliary neurotrophic factor): score 0.31; CTD; 1 papers
- TIAM1 (TIAM Rac1 associated GEF 1): score 0.31; CTD; 1 papers
- BCL2L1 (BCL2 like 1): score 0.30; CTD; 1 papers
- BSG (basigin (Ok blood group)): score 0.30; CTD; 1 papers
- CALB2 (calbindin 2): score 0.30; CTD; 1 papers
- CD7 (CD7 molecule): score 0.30; CTD; 1 papers
- CD68 (CD68 molecule): score 0.30; CTD; 1 papers
- CLU (clusterin): score 0.30; CTD; 1 papers
- CREBBP (CREB binding lysine acetyltransferase): score 0.30; CTD; 1 papers
- CST3 (cystatin C): score 0.30; CTD; 1 papers
- CTSD (cathepsin D): score 0.30; CTD; 1 papers
- FGF6 (fibroblast growth factor 6): score 0.30; CTD; 1 papers
- FMO1 (flavin containing dimethylaniline monoxygenase 1): score 0.30; CTD; 1 papers
- FOS (Fos proto-oncogene, AP-1 transcription factor subunit): score 0.30; CTD; 1 papers
- GABRA1 (gamma-aminobutyric acid type A receptor subunit alpha1): score 0.30; CTD; 1 papers
- GBX2 (gastrulation brain homeobox 2): score 0.30; CTD; 1 papers
- GDI1 (GDP dissociation inhibitor 1): score 0.30; CTD; 1 papers
- GFAP (glial fibrillary acidic protein): score 0.30; CTD; 1 papers
- GRIA3 (glutamate ionotropic receptor AMPA type subunit 3): score 0.30; CTD; 1 papers
- HSF1 (heat shock transcription factor 1): score 0.30; CTD; 1 papers
- JAK3 (Janus kinase 3): score 0.30; CTD; 1 papers
- JUND (JunD proto-oncogene, AP-1 transcription factor subunit): score 0.30; CTD; 1 papers
- KIF3C (kinesin family member 3C): score 0.30; CTD; 1 papers
- LDLR (low density lipoprotein receptor): score 0.30; CTD; 1 papers
- NEFH (neurofilament heavy chain): score 0.30; CTD; 0 papers
- PDGFA (platelet derived growth factor subunit A): score 0.30; CTD; 1 papers
- PENK (proenkephalin): score 0.30; CTD; 1 papers
- PON1 (paraoxonase 1): score 0.30; CTD; 1 papers
- PRPH (peripherin): score 0.30; CTD; 0 papers
- RXRA (retinoid X receptor alpha): score 0.30; CTD; 1 papers
- SELPLG (selectin P ligand): score 0.30; CTD; 1 papers
- SHC1 (SHC adaptor protein 1): score 0.30; CTD; 1 papers
- SNAI1 (snail family transcriptional repressor 1): score 0.30; CTD; 1 papers
- TLE3 (TLE family member 3, transcriptional corepressor): score 0.30; CTD; 1 papers
- TMSB4X (thymosin beta 4 X-linked): score 0.30; CTD; 1 papers
- TNF (tumor necrosis factor): score 0.30; CTD; 1 papers
- VIM (vimentin): score 0.30; CTD; 1 papers
- WNT7A (Wnt family member 7A): score 0.30; CTD; 1 papers
- INA (internexin neuronal intermediate filament protein alpha): score 0.30; CTD; 1 papers
- SIX2 (SIX homeobox 2): score 0.30; CTD; 1 papers
- SS18L1 (SS18L1 subunit of BAF chromatin remodeling complex): score 0.30; GENOMICS_ENGLAND; 1 papers
- LAT (linker for activation of T cells): score 0.30; CTD; 1 papers
- UBQLN4 (ubiquilin 4): score 0.30; UNIPROT; 1 papers
- DBX1 (developing brain homeobox 1): score 0.30; CTD; 1 papers
- GSX2 (GS homeobox 2): score 0.30; CTD; 1 papers
- OTOG (otogelin): score 0.30; CTD; 1 papers
